Gene list: ZFP90
Species: Homo sapiens
Database: Enrichr library Enrichr Submissions TF-Gene Coocurrence
Set type: genes that most often occur with a transcription factor in gene lists submitted by users
Resource: http://amp.pharm.mssm.edu/Enrichr

Genes (299):
ABCA1, ACTN1, ADCY7, ADD3, AHNAK, AHRR, AIG1, AK3, ALCAM, ANXA1, ARID5B, ARL4C, ARRDC3, ARRDC4, ASNS, ATF3, AURKB, B3GNT2, BACH2, BCL6, BCL9L, BHLHE40, BRWD1, BTG1, BTG2,
CADM1, CAMK2G, CAMTA1, CBLB, CBX7, CCL2, CCN2, CCND1, CCND2, CCNG2, CD44, CD55, CD83, CDH1, CDH3, CDKN1A, CDKN1B, CEBPB, CELSR1, CHD6, CHD9, CHEK2, CIRBP, CITED2, CNN2,
COL5A1, COLEC11, CPEB4, CREB5, CSRP1, CSTB, CTDSP2, CXCL2, CXCR4, DBN1, DBP, DDIT4, DDR2, DDX6, DHRS3, DLC1, DNMT1, DNPEP, DOCK9, DPYSL2, DUSP1, DUSP16, DUSP6, EFNA2, EFNB2,
EGR1, EGR2, EMP1, ENC1, EPRS1, ERRFI1, ETS1, EVL, EZR, F2R, FADS1, FANCA, FAT1, FEM1C, FGFR1, FHL2, FIGNL1, FLNB, FOS, FOSL2, FOXO1, FSTL1, FYN, FZD9, GADD45B,
GCNT1, GDF15, GLS, GOT1, GPI, H1-0, HECA, HES1, HHAT, HHEX, HOOK1, HOOK2, ICAM1, ID1, ID2, ID3, IFIH1, IFIT2, IFIT3, IFNAR2, IGFBP3, IGFBP4, IKZF1, IL10RB, IL6ST,
IQGAP1, IRF1, IRF5, IRF8, IRS1, ITM2C, ITPR1, JDP2, JUN, JUNB, KDM5B, KIF11, KIF21B, KLF4, KLF6, KLF9, KLHL24, LAMB2, LFNG, LGALS1, LGALS3, LITAF, LMNA, LPAR1, LPXN,
LRIG1, MACROD1, MACROH2A1, MAF, MAFB, MANBA, MAP3K8, MAP4K4, MARCKS, MARCKSL1, MEF2C, MELTF, MEX3A, MLH3, MRTFA, MTHFD2, MUM1, MXI1, MYC, MYO1B, NAV1, NCOA3, NDRG1, NEDD4L, NEDD9,
NFIA, NFIB, NFIL3, NFKB1, NFKBIZ, NIBAN1, NOTCH1, NOTCH2, NREP, NRIP1, NSD1, NUPR1, NUSAP1, OLFML3, OSER1, P4HA2, PCDHB16, PDCD4, PDGFA, PDGFB, PDLIM7, PDPK1, PER3, PFKFB3, PFKFB4,
PGF, PHGDH, PHLDB1, PIGU, PIK3IP1, PIK3R1, PITRM1, PKN1, PLAU, PMEPA1, POLR1B, POLR1G, PPP1R15A, PRDM1, PRG2, PRKCB, PRKCD, PRKCSH, PRNP, PROS1, PRXL2A, PSMB8, PSMB9, PTGER4, PTP4A3,
PTPN1, PXDN, RAB31, RGS2, RHOB, RHOU, RND3, RPS6KA2, RRM2, RSBN1, S100A10, S100A11, SBK1, SERPINB8, SESN1, SGK1, SKAP2, SLC15A3, SLC44A2, SLC7A6, SMAD3, SMAD7, SMIM29, SMPD3, SNN,
SOCS2, SOCS3, SOX4, SPARC, SPRED2, SRCAP, ST6GAL1, STAT1, STAT3, STAT4, SULF2, SYNGR1, SYT11, TAP1, TCF4, TGFBI, TGIF1, THBS1, TIMP2, TINAGL1, TMEM132A, TMEM9, TNC, TNFAIP3, TNFAIP8,
TOP2A, TPM1, TRAF3, TRIB1, TRIB2, TRIM2, TSC22D1, TSC22D3, TSKU, TSPAN14, TTYH3, TUFT1, TXNIP, VCAN, VIM, VSIG2, WSB1, YPEL2, YPEL5, ZEB2, ZFHX3, ZFP36L1, ZMAT3, ZMIZ1
